Curated Gene Ontology annotations of one organism
Evidence codes: IDA direct assay; ISS sequence or structural similarity

extracellular region (cellular component, GO:0005576)
- far-1 (Fatty-acid and retinol-binding protein 1): located in, IDA PMID:12106870

fatty acid binding (molecular function, GO:0005504)
- far-1: enables, ISS PMID:12106870

retinol binding (molecular function, GO:0019841)
- far-1: enables, ISS PMID:12106870

Organism: Onchocerca ochengi
